# abnormal dermis reticular layer morphology

Organism: Mus musculus
Source: Mouse Genome Informatics, Mammalian Phenotype annotations of single-gene genotypes

any structural anomaly of the thicker, deeper layer of the dermis, comprised of criss-crossing collagen fibers that form a strong elastic network and also containing blood and lymph vessels, nerves and nerve endings, and hair follicles

Genes whose perturbation gives this phenotype (3):
- Fbn1 (fibrillin 1): Fbn1<Tsk>/Fbn1<+> PMID:10931876; Fbn1<Tsk>/Fbn1<tm2Rmz> PMID:10931876
- Hr (Hr, lysine demethylase and nuclear receptor corepressor): Hr<hr>/Hr<hr>
- Mpzl3 (myelin protein zero-like 3): Mpzl3<rc>/Mpzl3<rc> PMID:15482472

Further genes annotated to more specific terms (1):
P3h1

Identifier: MP:0005081
Synonyms: abnormal reticular layer morphology; abnormal stratum reticulare corii; abnormal stratum reticulare cutis; abnormal stratum reticulare morphology; abnormal tunica propria corii
Parent terms: is a abnormal dermal layer morphology
Child terms with annotated genes: abnormal dermis reticular layer collagen network (2)
